Organism: Mus musculus
Source: miEAA, GO Annotations indirect mature

microRNAs (119):
- mmu-miR-24-3p
- mmu-miR-706
- mmu-miR-717
- mmu-miR-137-3p
- mmu-miR-466k
- mmu-miR-292a-5p
- mmu-miR-129-2-3p
- mmu-miR-876-5p
- mmu-miR-3071-5p
- mmu-miR-325-3p
- mmu-miR-1981-5p
- mmu-miR-466l-3p
- mmu-miR-694
- mmu-miR-709
- mmu-miR-1264-3p
- mmu-miR-466d-5p
- mmu-miR-3473d
- mmu-miR-466a-5p
- mmu-miR-674-5p
- mmu-miR-874-3p
- mmu-miR-1187
- mmu-miR-324-3p
- mmu-miR-3097-3p
- mmu-miR-453
- mmu-miR-374b-5p
- mmu-miR-466a-3p
- mmu-miR-467g
- mmu-miR-669m-5p
- mmu-miR-669m-3p
- mmu-miR-1971
- mmu-miR-466m-3p
- mmu-miR-181a-5p
- mmu-miR-509-5p
- mmu-miR-290a-5p
- mmu-miR-599
- mmu-miR-484
- mmu-miR-1192
- mmu-miR-27b-3p
- mmu-miR-124-3p
- mmu-miR-363-5p
- mmu-miR-3065-5p
- mmu-miR-5127
- mmu-miR-3969
- mmu-miR-339-5p
- mmu-miR-466p-3p
- mmu-miR-10b-5p
- mmu-miR-3066-5p
- mmu-miR-495-3p
- mmu-miR-466b-3p
- mmu-miR-503-5p
- mmu-miR-5125
- mmu-miR-129-1-3p
- mmu-miR-466j
- mmu-miR-434-3p
- mmu-miR-532-3p
- mmu-miR-298-5p
- mmu-miR-466p-5p
- mmu-miR-15a-5p
- mmu-miR-592-5p
- mmu-miR-802-5p
- mmu-miR-466o-3p
- mmu-miR-216a-5p
- mmu-miR-150-5p
- mmu-miR-511-3p
- mmu-miR-669f-3p
- mmu-miR-1b-5p
- mmu-miR-223-3p
- mmu-miR-466e-3p
- mmu-miR-466n-5p
- mmu-miR-297b-3p
- mmu-miR-466n-3p
- mmu-miR-466f-3p
- mmu-miR-692
- mmu-miR-7b-5p
- mmu-miR-590-3p
- mmu-miR-369-3p
- mmu-miR-297b-5p
- mmu-miR-340-5p
- mmu-miR-381-3p
- mmu-miR-362-5p
- mmu-miR-539-3p
- mmu-miR-136-5p
- mmu-miR-466l-5p
- mmu-miR-3078-5p
- mmu-miR-1933-3p
- mmu-miR-431-5p
- mmu-miR-26a-5p
- mmu-miR-335-3p
- mmu-miR-466c-3p
- mmu-miR-673-5p
- mmu-miR-297c-5p
- mmu-miR-742-3p
- mmu-miR-466d-3p
- mmu-miR-27a-3p
- mmu-miR-669n
- mmu-miR-297a-5p
- mmu-miR-3470a
- mmu-miR-3087-3p
- mmu-miR-320-3p
- mmu-miR-466i-5p
- mmu-miR-3110-5p
- mmu-miR-339-3p
- mmu-miR-1194
- mmu-miR-190a-5p
- mmu-miR-1897-5p
- mmu-miR-301b-3p
- mmu-miR-1199-5p
- mmu-miR-466h-5p
- mmu-miR-1198-5p
- mmu-miR-10a-5p
- mmu-miR-466e-5p
- mmu-miR-125b-1-3p
- mmu-let-7b-5p
- mmu-miR-1912-3p
- mmu-miR-3074-2-3p
- mmu-miR-467f
- mmu-miR-669e-5p
- mmu-miR-466m-5p
- mmu-miR-466g

microRNA set: phospholipase C-activating G protein-coupled receptor signaling pathway (GO:0007200)
